# negative regulation of peptidyl-serine phosphorylation of STAT protein

Organism: Homo sapiens
Source: Gene Ontology annotations
Aspect: biological process
Evidence codes: IMP mutant phenotype

Any process that stops, prevents, or reduces the frequency, rate or extent of the phosphorylation of a serine residue of a STAT (Signal Transducer and Activator of Transcription) protein.

Genes annotated directly (1):
- GADD45A (growth arrest and DNA damage inducible alpha): involved in, IMP PMID:23329839

Identifier: GO:0033140
Parent terms: is a negative regulation of peptidyl-serine phosphorylation; is a regulation of peptidyl-serine phosphorylation of STAT protein
Regulates: negatively regulates serine phosphorylation of STAT protein
